Organism: Mus musculus
Source: Gene Ontology annotations
Aspect: biological process
Evidence codes: IDA direct assay; IMP mutant phenotype

Genes annotated directly (1):
- Myo5a (myosin VA): involved in, IDA (occurs in glutamatergic synapse; occurs in cerebellum) PMID:21151132; IMP (occurs in glutamatergic synapse; occurs in cerebellum) PMID:21151132

GO term: establishment of endoplasmic reticulum localization to postsynapse
The directed movement of endoplasmic reticulum into a postsynaptic compartment such as a dendritic spine.
Identifier: GO:0099089
Synonyms: establishment of ER localization to postsynapse
Parent terms: is a establishment of ER localization
